# GO0004672 protein kinase activity

Organism: Mus musculus
Source: miEAA, miRWalk GO mature

microRNAs (76):
- mmu-let-7b-5p
- mmu-miR-101a-3p
- mmu-miR-103-3p
- mmu-miR-106a-5p
- mmu-miR-106b-5p
- mmu-miR-122-5p
- mmu-miR-124-3p
- mmu-miR-125b-5p
- mmu-miR-133a-3p
- mmu-miR-134-5p
- mmu-miR-136-5p
- mmu-mir-137
- mmu-miR-140-5p
- mmu-miR-141-3p
- mmu-miR-143-3p
- mmu-miR-145a-5p
- mmu-miR-146a-5p
- mmu-miR-148a-3p
- mmu-miR-148b-3p
- mmu-miR-149-5p
- mmu-miR-152-3p
- mmu-miR-155-5p
- mmu-miR-15a-5p
- mmu-miR-16-5p
- mmu-miR-17-5p
- mmu-miR-181a-5p
- mmu-miR-181b-5p
- mmu-miR-183-5p
- mmu-miR-190a-5p
- mmu-miR-195a-5p
- mmu-miR-199b-3p
- mmu-miR-19b-3p
- mmu-miR-1a-3p
- mmu-miR-200a-3p
- mmu-miR-200b-3p
- mmu-miR-200c-3p
- mmu-miR-204-5p
- mmu-miR-205-5p
- mmu-miR-20a-5p
- mmu-miR-20b-5p
- mmu-miR-210-3p
- mmu-miR-219a-5p
- mmu-miR-221-3p
- mmu-miR-222-3p
- mmu-miR-223-3p
- mmu-miR-24-3p
- mmu-miR-26a-5p
- mmu-miR-297a-5p
- mmu-miR-29b-3p
- mmu-miR-301b-3p
- mmu-miR-30a-5p
- mmu-miR-30d-5p
- mmu-miR-30e-5p
- mmu-miR-31-5p
- mmu-miR-324-3p
- mmu-miR-340-5p
- mmu-miR-34b-5p
- mmu-miR-362-5p
- mmu-miR-370-3p
- mmu-miR-375-3p
- mmu-miR-425-5p
- mmu-miR-429-3p
- mmu-miR-449a-5p
- mmu-miR-451a
- mmu-miR-455-3p
- mmu-miR-494-3p
- mmu-miR-503-5p
- mmu-miR-511-3p
- mmu-miR-541-5p
- mmu-miR-709
- mmu-miR-758-3p
- mmu-miR-7b-5p
- mmu-miR-9-5p
- mmu-miR-92a-3p
- mmu-miR-93-5p
- mmu-miR-96-5p
